mitochondrial DNA catabolic process
Gallus gallus, Gene Ontology annotations

The chemical reactions and pathways resulting in the breakdown of mitochondrial DNA.

Identifier: GO:0032043
Synonyms: mitochondrial DNA breakdown; mitochondrial DNA catabolism; mitochondrial DNA degradation; mtDNA breakdown; mtDNA catabolic process; mtDNA catabolism
Parent terms: is a DNA catabolic process; is a mitochondrial DNA metabolic process
Aspect: biological process
Evidence codes: IEA electronic annotation

Genes annotated directly (1):
- ENDOG (endonuclease G): involved in, IEA
